# Amelogenesis Imperfecta

Organism: Homo sapiens
Source: DisGeNET, all sources
Class: Congenital Abnormality

Score 0.3 or more (15):
ENAM, LTBP3, SACK1H, AMTN, PEX1, MMP20, WDR72, COL17A1, TUFT1, RELT, ITGB4, KCNJ1, LAMC2, PEX26, TMEM165

Score 0.1 to 0.3 (19):
- AMBN (ameloblastin)
- AMELX (amelogenin X-linked)
- AMELY (amelogenin Y-linked)
- KLK4 (kallikrein related peptidase 4)
- FAM20A (FAM20A golgi associated secretory pathway pseudokinase)
- DLX3 (distal-less homeobox 3)
- LAMB3 (laminin subunit beta 3)
- CNNM4 (cyclin and CBS domain divalent metal cation transport mediator 4)
- ITGB6 (integrin subunit beta 6)
- STIM1 (stromal interaction molecule 1)
- ORAI1 (ORAI calcium release-activated calcium modulator 1)
- SLC24A4 (solute carrier family 24 member 4)
- ODAPH (odontogenesis associated phosphoprotein)
- ROGDI (rogdi atypical leucine zipper)
- SLC10A7 (solute carrier family 10 member 7)
- ACP4 (acid phosphatase 4)
- SLC13A5 (solute carrier family 13 member 5)
- LAMA3 (laminin subunit alpha 3)
- DNAJC21 (DnaJ heat shock protein family (Hsp40) member C21)

Score below 0.1, mostly text-mined (27):
- MMP25 (matrix metallopeptidase 25)
- TP63 (tumor protein p63)
- ADAM10 (ADAM metallopeptidase domain 10)
- ARHGAP6 (Rho GTPase activating protein 6)
- BMP4 (bone morphogenetic protein 4)
- COL1A2 (collagen type I alpha 2 chain)
- CRX (cone-rod homeobox)
- CSNK1D (casein kinase 1 delta)
- CSNK1G2 (casein kinase 1 gamma 2)
- CSNK1G3 (casein kinase 1 gamma 3)
- DSPP (dentin sialophosphoprotein)
- GH1 (growth hormone 1)
- HPX (hemopexin)
- HTN1 (histatin 1)
- MSX2 (msh homeobox 2)
- NHS (NHS actin remodeling regulator)
- RPGR (retinitis pigmentosa GTPase regulator)
- RPE65 (retinoid isomerohydrolase RPE65)
- UVRAG (UV radiation resistance associated)
- VIS1 (viral integration site 1)
- GPR68 (G protein-coupled receptor 68)
- HEXIM1 (HEXIM P-TEFb complex subunit 1)
- CLDN16 (claudin 16)
- CKAP4 (cytoskeleton associated protein 4)
- FAM20C (FAM20C golgi associated secretory pathway kinase)
- SLC24A3 (solute carrier family 24 member 3)
- CLDN19 (claudin 19)

UMLS: C0002452
